uropod (GO:0001931)
Homo sapiens, miEAA, GO Annotations indirect mature

microRNAs (244):
hsa-let-7b-5p hsa-let-7e-5p hsa-let-7f-5p hsa-miR-1-3p hsa-miR-101-3p hsa-miR-103a-2-5p hsa-miR-106a-5p hsa-miR-106b-5p hsa-miR-1193 hsa-miR-1197 hsa-miR-1199-5p hsa-miR-1233-5p hsa-miR-124-3p hsa-miR-1247-3p hsa-miR-1268a hsa-miR-1268b hsa-miR-1273h-5p hsa-miR-1279 hsa-miR-1285-3p hsa-miR-1294 hsa-miR-1296-5p hsa-miR-1305 hsa-miR-1343-5p hsa-miR-1470 hsa-miR-148b-3p
hsa-miR-149-3p hsa-miR-149-5p hsa-miR-150-5p hsa-miR-15a-5p hsa-miR-15b-3p hsa-miR-15b-5p hsa-miR-16-5p hsa-miR-17-5p hsa-miR-182-5p hsa-miR-1827 hsa-miR-186-3p hsa-miR-18a-3p hsa-miR-1913 hsa-miR-193b-3p hsa-miR-195-5p hsa-miR-197-3p hsa-miR-20a-5p hsa-miR-20b-5p hsa-miR-214-3p hsa-miR-219a-5p hsa-miR-24-3p hsa-miR-2467-3p hsa-miR-25-3p hsa-miR-26b-5p hsa-miR-302a-3p
hsa-miR-302b-3p hsa-miR-302c-3p hsa-miR-302d-3p hsa-miR-302e hsa-miR-3065-5p hsa-miR-30b-3p hsa-miR-30c-1-3p hsa-miR-30c-2-3p hsa-miR-3122 hsa-miR-3127-3p hsa-miR-3136-3p hsa-miR-3150b-3p hsa-miR-3187-5p hsa-miR-3194-3p hsa-miR-32-5p hsa-miR-320a-3p hsa-miR-324-3p hsa-miR-331-3p hsa-miR-335-3p hsa-miR-335-5p hsa-miR-337-3p hsa-miR-338-3p hsa-miR-33b-3p hsa-miR-342-3p hsa-miR-34a-5p
hsa-miR-3619-5p hsa-miR-363-3p hsa-miR-3650 hsa-miR-3664-3p hsa-miR-367-3p hsa-miR-3689a-3p hsa-miR-3689b-3p hsa-miR-3689c hsa-miR-370-5p hsa-miR-371a-3p hsa-miR-371b-3p hsa-miR-372-3p hsa-miR-373-3p hsa-miR-378g hsa-miR-3913-5p hsa-miR-3918 hsa-miR-3929 hsa-miR-423-3p hsa-miR-424-5p hsa-miR-4257 hsa-miR-4267 hsa-miR-4284 hsa-miR-4303 hsa-miR-4310 hsa-miR-4314
hsa-miR-4316 hsa-miR-4320 hsa-miR-4325 hsa-miR-4329 hsa-miR-4433a-5p hsa-miR-4436a hsa-miR-4445-5p hsa-miR-4453 hsa-miR-4478 hsa-miR-4481 hsa-miR-4486 hsa-miR-449a hsa-miR-450a-1-3p hsa-miR-4524a-3p hsa-miR-4538 hsa-miR-4640-3p hsa-miR-4649-3p hsa-miR-4666b hsa-miR-4667-3p hsa-miR-4688 hsa-miR-4689 hsa-miR-4693-3p hsa-miR-4695-3p hsa-miR-4707-3p hsa-miR-4722-5p
hsa-miR-4728-5p hsa-miR-4731-5p hsa-miR-4735-5p hsa-miR-4745-5p hsa-miR-4747-5p hsa-miR-4765 hsa-miR-4768-3p hsa-miR-4775 hsa-miR-4778-3p hsa-miR-4782-3p hsa-miR-4784 hsa-miR-4787-5p hsa-miR-4794 hsa-miR-484 hsa-miR-485-5p hsa-miR-486-3p hsa-miR-490-3p hsa-miR-496 hsa-miR-497-5p hsa-miR-5000-3p hsa-miR-5001-3p hsa-miR-5007-3p hsa-miR-5008-5p hsa-miR-506-3p hsa-miR-508-3p
hsa-miR-510-3p hsa-miR-512-3p hsa-miR-515-3p hsa-miR-5189-5p hsa-miR-518a-5p hsa-miR-5196-5p hsa-miR-519d-3p hsa-miR-519e-3p hsa-miR-520a-3p hsa-miR-520b-3p hsa-miR-520c-3p hsa-miR-520d-3p hsa-miR-520e-3p hsa-miR-520g-3p hsa-miR-520h hsa-miR-526b-3p hsa-miR-527 hsa-miR-548aw hsa-miR-5586-3p hsa-miR-5589-3p hsa-miR-5589-5p hsa-miR-5691 hsa-miR-5705 hsa-miR-574-5p hsa-miR-590-3p
hsa-miR-6081 hsa-miR-612 hsa-miR-6132 hsa-miR-6507-5p hsa-miR-6510-5p hsa-miR-6513-5p hsa-miR-664a-5p hsa-miR-665 hsa-miR-670-3p hsa-miR-671-5p hsa-miR-6727-5p hsa-miR-6743-5p hsa-miR-6749-3p hsa-miR-6750-3p hsa-miR-6751-3p hsa-miR-6756-3p hsa-miR-6765-3p hsa-miR-6766-3p hsa-miR-6778-5p hsa-miR-6779-5p hsa-miR-6780a-3p hsa-miR-6780a-5p hsa-miR-6781-5p hsa-miR-6785-5p hsa-miR-6787-3p
hsa-miR-6788-5p hsa-miR-6791-3p hsa-miR-6799-5p hsa-miR-6805-3p hsa-miR-6807-5p hsa-miR-6808-5p hsa-miR-6809-5p hsa-miR-6814-5p hsa-miR-6815-3p hsa-miR-6818-5p hsa-miR-6821-5p hsa-miR-6829-3p hsa-miR-6836-5p hsa-miR-6838-5p hsa-miR-6858-5p hsa-miR-6860 hsa-miR-6867-5p hsa-miR-6871-5p hsa-miR-6875-3p hsa-miR-6877-5p hsa-miR-6881-3p hsa-miR-6883-5p hsa-miR-6893-5p hsa-miR-6895-5p hsa-miR-7106-5p
hsa-miR-7113-3p hsa-miR-7155-3p hsa-miR-7157-5p hsa-miR-7159-5p hsa-miR-7160-5p hsa-miR-7162-3p hsa-miR-761 hsa-miR-7703 hsa-miR-7977 hsa-miR-8062 hsa-miR-8070 hsa-miR-877-3p hsa-miR-887-5p hsa-miR-9-5p hsa-miR-92a-3p hsa-miR-92b-3p hsa-miR-93-5p hsa-miR-939-5p hsa-miR-940
